# PMC4404103-pone.0123966.s007.xls-ILK Signaling-Symbol ILK

Organism: Homo sapiens
Source: Enrichr library Rummagene kinases
Set type: gene sets mined from supplementary tables of open-access papers
Resource: https://rummagene.com/

Genes (39):
ACTA1, ACTB, ACTC1, ACTN2, AKT2, CFL1, CREB3, FERMT2, FLNC, FN1, FOS, ITGB1, ITGB6, JUN, LIMS1, MAP2K6, MYH1, MYH10, MYH2, MYH3, MYH4, MYH6, MYH7, MYH7B, MYH8,
MYL1, MYL2, MYL3, MYL6B, PLPP3, PPP1R14B, PPP2CA, PPP2R1A, RHOA, RHOB, RHOC, SH2B2, VEGFA, VIM

Study: PMC4404103
